positive regulation of polyamine transmembrane transport
Xenopus tropicalis, Gene Ontology annotations

Any process that activates or increases the frequency, rate or extent of polyamine transmembrane transport.

Identifier: GO:1902269
Synonyms: up regulation of polyamine transmembrane transport; up-regulation of polyamine transmembrane transport; upregulation of polyamine transmembrane transport
Parent terms: is a positive regulation of transmembrane transport; is a regulation of polyamine transmembrane transport
Regulates: positively regulates polyamine transmembrane transport
Aspect: biological process
Evidence codes: IBA biological aspect of ancestor

Genes annotated directly (1):
- azin1 (antizyme inhibitor 1): involved in, IBA
